Organism: Homo sapiens
Source: miEAA, GO Annotations indirect mature

microRNAs (126):
hsa-miR-10a-5p hsa-miR-1273h-5p hsa-miR-1281 hsa-miR-1285-5p hsa-miR-1287-5p hsa-miR-1297 hsa-miR-1343-3p hsa-miR-142-3p hsa-miR-149-3p hsa-miR-150-5p hsa-miR-1827 hsa-miR-197-3p hsa-miR-1976 hsa-miR-23a-5p hsa-miR-23b-5p hsa-miR-25-3p hsa-miR-26a-5p hsa-miR-26b-5p hsa-miR-30b-3p hsa-miR-3135a hsa-miR-3187-3p hsa-miR-32-5p hsa-miR-335-5p hsa-miR-340-3p hsa-miR-3622b-5p
hsa-miR-363-3p hsa-miR-367-3p hsa-miR-3689a-3p hsa-miR-3689b-3p hsa-miR-3689c hsa-miR-3689d hsa-miR-3690 hsa-miR-375-3p hsa-miR-3929 hsa-miR-4254 hsa-miR-4279 hsa-miR-4293 hsa-miR-4325 hsa-miR-4435 hsa-miR-4465 hsa-miR-4478 hsa-miR-4485-5p hsa-miR-4494 hsa-miR-4529-5p hsa-miR-4535 hsa-miR-4649-3p hsa-miR-4653-3p hsa-miR-4684-5p hsa-miR-4699-3p hsa-miR-4701-5p
hsa-miR-4716-5p hsa-miR-4722-3p hsa-miR-4722-5p hsa-miR-4728-3p hsa-miR-4728-5p hsa-miR-4735-5p hsa-miR-4764-5p hsa-miR-4768-3p hsa-miR-4775 hsa-miR-4776-5p hsa-miR-4781-3p hsa-miR-4797-5p hsa-miR-485-5p hsa-miR-493-5p hsa-miR-499b-5p hsa-miR-500a-3p hsa-miR-501-3p hsa-miR-502-3p hsa-miR-508-5p hsa-miR-548e-5p hsa-miR-548s hsa-miR-5690 hsa-miR-576-5p hsa-miR-588 hsa-miR-590-3p
hsa-miR-6083 hsa-miR-6128 hsa-miR-6134 hsa-miR-615-5p hsa-miR-6501-3p hsa-miR-6507-5p hsa-miR-6512-3p hsa-miR-6513-3p hsa-miR-660-3p hsa-miR-665 hsa-miR-6720-5p hsa-miR-6727-3p hsa-miR-6736-3p hsa-miR-6747-3p hsa-miR-6771-3p hsa-miR-6778-3p hsa-miR-6779-5p hsa-miR-6780a-5p hsa-miR-6783-3p hsa-miR-6785-5p hsa-miR-6787-3p hsa-miR-6791-3p hsa-miR-6799-5p hsa-miR-6804-3p hsa-miR-6808-5p
hsa-miR-6827-3p hsa-miR-6829-3p hsa-miR-6830-5p hsa-miR-6836-3p hsa-miR-6840-3p hsa-miR-6849-3p hsa-miR-6851-5p hsa-miR-6852-5p hsa-miR-6880-5p hsa-miR-6883-5p hsa-miR-6884-5p hsa-miR-6893-5p hsa-miR-7106-5p hsa-miR-711 hsa-miR-7160-5p hsa-miR-766-3p hsa-miR-767-5p hsa-miR-7703 hsa-miR-7847-3p hsa-miR-8062 hsa-miR-92a-3p hsa-miR-92b-3p hsa-miR-939-3p hsa-miR-940 hsa-miR-99a-3p
hsa-miR-99b-3p

microRNA set: protein side chain deglutamylation (GO:0035610)
